Organism: Schizosaccharomyces pombe
Source: PomBase single-locus phenotype annotations

Genes whose perturbation gives this phenotype (1):
- mcm6 (MCM DNA helicase complex subunit Mcm6): mcm6-S1 (amino_acid_mutation, Not assayed or wild type, Chromatin immunoprecipitation experiment) PMID:21971174

Phenotype: decreased pre-replicative complex assembly
A cellular process phenotype observed in the vegetative growth phase of the life cycle in which the occurrence of pre-replicative complex assembly is decreased.
Identifier: FYPO:0000774
Synonyms: decreased pre-RC assembly; decreased pre-replicative complex assembly during vegetative growth; decreased pre-replicative complex formation; reduced pre-replicative complex assembly
Parent terms: is a abnormal pre-replicative complex assembly
